Organism: Homo sapiens
Source: ChEA3 tissue library, adipose
Content: genes co-expressed with the factor in samples of this tissue

Co-expressed genes (300):
RP11-350O14.18 RP1-85D24.1 ZNF488 HS3ST6 SNX18P27 HOXD11 NUSAP1 PRAMEF34P AC006987.5 AC015977.5 CDT1 AC006499.7 FAM163B CDK1 TRIM49B E2F1 HMGN2P9 MYBL2 MCM4 SHISA8 AC006011.4 HAUS1P2 ASF1B RP11-426K3.1 RBMY1HP
HOXD10 RP11-57B24.1 AP000889.1 AC092568.1 MCM2 RP11-472G23.3 PEBP1P1 AC093142.2 TYMS CENPM GBX2 LRRC26 DTL HMMR SNRPD2P2 CTD-2116N17.1 RHBDL3 NPM1P17 E2F8 TROAP TCF19 FOXM1 PBK FTLP12 SMIM45
RP13-177J6.3 ZNF732 CAB39P1 ALG1L7P UBE2T RP11-40F6.1 CHRM4 TEX15 PTTG1 VN1R46P CCNE2 CSH2 GTSE1 RFC5 KATNBL1P3 UBA52P6 RAD54L CENPU PXDN SUMO2P16 SLC35D3 NCAPD2 RP11-816B4.1 NKX2-5 RP11-1112G13.3
ZNF367 KIF11 UBE2C GAGE12E ENTPD8 ATAD2 ZWINT POLA2 KB-1517D11.2 CTD-2302E22.1 SMC4 FANCD2P2 EEF1E1P1 PRC1 HASPIN CTD-2587H24.4 CCNB2 TAF7L MLNR MCM5 DEPDC1 GAS2L1P1 AC006483.5 NKAIN1P1 ORC1
CTC-479C5.11 TUBG1 CAMK2N2 FSTL1 FANCA CHRNA3 NEK2 SPMIP9 FAM197Y7 MELK IGHV1OR15-2 TPX2 OR10AE1P MKI67 NCAPD3 CHCHD2P8 FAM111B CKAP2 FOXE3 CEP55 CKAP2L RRM2 GOLGA8VP RP11-432M8.17 NEIL3
CERS1 NT5DC4 KIF15 AC009133.22 CENPS-CORT RP11-64K10.1 CDC6 EFNA2 C16orf82 RP11-296L22.7 KIFC1 UBL5P2 SACK1D KIF18B RFC2 CENPK CDC20 SPAG5 RIBC2 TTK PLK4 UNC93A KIF2C FBXO5 GPR19
TACC3 KPNA2 C21orf58 RAD51AP1 PLK1 FOXL2 TMEM95 NEMP1 RP11-305M3.2 CENPH RBL1 KIF20A ACRV1 RP11-212D19.4 EME1 KHDC1L RP11-321C24.4 CATSPERD DYNC2I2 ESCO2 E2F2 RP11-460N20.3 BLM BUB1 NUP188
FOXRED2 POLA1 KRT18P17 MASTL TOP2A AMIGO3 SKA3 CDCA8 POU4F3 RP11-248C1.4 MSI1 IGKV1OR1-1 CSE1L RP13-383K5.4 OR2W6P CDCA5 CMTM1 KNSTRN NR5A1 FANCI RPLP1P13 MYL6P1 KIF14 NCAPG JPT2
KIF24 TICRR TEDC2 FBXO36P1 FEN1 RP4-655L22.4 GINS2 CENPO GALR2 CHST1 SYNGR4 CASKIN1 RACGAP1 MCM3 TMEM106C RAD51 MCM6 DDIAS CYSRT1 MCM10 CDC7 ZNF849P RP11-420O16.2 C1QL4 RP11-566K11.2
KCNAB3 PRR11 MICB CENPA TFDP1 C1QL1 CDC25A CENPF FBXO43 CDC25C ANLN AC009274.6 AURKA AC114776.1 KIF4A TRIP13 ESPL1 NRM SLBP RBP3 IPO9 CDKN2A DLX3 FNDC10 IZUMO1R
HJURP OR6L1P CTD-2267D19.4 KIF20B CDCA7 GMPS JPH3 MRGPRE H4C10P KIF23 RP11-198M15.1 PRIM1 LENEP POLE2 ELOVL2 PRAMEF14 CT47A12 APOBEC3C ZNF887P BUB1B INCENP KNL1 KIF18A RP11-501C14.9 PARPBP
WDHD1 SLC18A3 CFAP119 DLGAP5 RMI2 CTD-2503O16.1 TRABD2A PIANP HMX3 ECT2 LMNB1 KIF22 DHDH NACAD TULP3 RP11-667M19.4 CDK2 ITM2C TONSL DPPA5P4 SCML2 PCNA FAM131B RP11-681L4.1 RECQL4

Transcription factor: TP73 (tumor protein p73)
